lamina tangential neuron
Drosophila melanogaster, FlyBase phenotype annotations (phenotypic class, or the anatomical structure affected)

Tangential neuron of the optic lobe that projects and arborizes along the plane of one or more layers of the lamina.

Identifier: FBbt:00003745
Parent terms: is a optic lobe tangential neuron
Child terms with annotated genes: lamina intrinsic neuron Lai (1)

Genes whose perturbation gives this phenotype (2):
- dac (dachshund): dac<1> PMID:16242405
- hh (hedgehog): hh<bar3> PMID:16176948
